Organism: Mus musculus
Source: Enrichr library GeneSigDB
Set type: gene signatures transcribed from tables of published papers
Resource: https://pubmed.ncbi.nlm.nih.gov/22110038/

Genes (1245):
Fzd8, Zfand5, Mcm5, Socs3, Gja3, Lrp1, Pcna, Tph1, Qsox1, Rbfox2, Cav1, Tmem176a, Klf5, Aldoa, Maged1, Rgs2, Ssr3, Fpgs, Slc39a1, Por, Myl6, Lactb2, Zbtb12, Mogat2, Ahcyl1,
Rps24, Foxa3, AC159277.2, Gml, Stmn1, Tmem40, Ogt, Rho, Fads1, Uck1, Utrn, Xcr1, Krtap12-1, Sprr2b, Nfatc2, Pik3c2g, Cand1, Ube2e3, Clic4, Pou3f3, Ivns1abp, Neurog3, Cggbp1, RP23-148P12.3, Robo1,
Psmc4, Dnaaf5, Kcne1, Pdcd4, Prrc1, Rlbp1, Csprs, Ptpn12, Cd14, Acy1, SNORD35, AI428936, Capg, Lmna, Ubr5, Mrpl24, Mgat1, Stag1, Stat3, Ruvbl1, Zbtb35, Nav1, Fbxo3, Parp2, Isca1,
AC147029.1, Mt4, Btg4, Mat2a, Otp, Rpl22l1, Scamp2, Aldh7a1, Cxcr4, Ythdf3, Umps, AL611985.1, Zfp36, Hmx3, RP24-68H1.1, Tmed7, Cebpa, Eif2a, Med24, Tomm40, Snrpb2, Mt3, Gnai3, Smc2, Twist2,
Kcnd3, Abhd16a, Hoxa6, Nsf, Ddx24, Tagln2, Parp1, Pax4, AC073553.9, Ywhab, Mal, AC158672.4, Gng12, RP23-396N8.2, Cct4, Mafg, Ldb2, Ybx2, Hmgb1-ps1, Hoxd12, Ctnna1, Atoh1, CES3, Aak1, Sod2,
U6, Itgb5, Pten, Man1b1, SNORA67, Gdf5, Sh3gl3, Agtr2, Cks1b, Sparcl1, Gpr3, Atf6b, Tcta, Fabp5, Pafah1b2, Slc27a5, Nfe2, Cdk5rap3, Zfp865, Eprs1, Fah, Mcam, Slc3a2, H2-T3, Sspn,
Retsat, Ero1a, Zyx, Mrpl38, Tspan13, Sat1, Rps27, Ptpn22, Senp6, Rpl36al, Sncb, Tmem184a, Trio, Rpl24, Bcan, Cfhr4, Ly6d, Slc9a1, Tfdp1, Adrb1, Uso1, Tceal9, Ank1, Fhl1, Hat1,
Mprip, Ext2, Casp9, Il11ra1, AL596382.1, Crebrf, Rps6, Anp32b, Cyp8b1, Cox8b, Prkar2a, Zcchc3, Ets1, Acvr1, Golga4, Nt5dc3, Dntt, Aldoc, Emc8, Cyc1, Cnih2, Lifr, Wipi2, Id1, Kcnj9,
Inpp1, Sct, Rps25, Cox5a, Ormdl3, Alox8, AC152164.3, Pola2, Tln1, Serpinf2, Nr1i3, Cln8, Zkscan1, C2cd5, Lrrc58, Pax3, Selenbp1, Hoxa10, Chchd6, Psg17, Rab33a, Lpin2, Sema4a, Aopep, Ccdc50,
Foxk2, Rpa3, Ccl4, Efnb1, Dlx2, Hes5, H2bc18, RP24-92L16.2, Cd151, Sox7, Rexo1, Vdr, Vps45, Ece1, Tgm3, Dnajb2, Ptges3, Tubb2b, Lyl1, Ubc, Alox15, Fam107b, Acp6, Upk3b, Foxd3,
Pi4k2a, Aldh1a7, AC114657.3, Hoxa4, Mpv17, Prps1, Pld2, Trafd1, Fgfr1, Htr3a, Tbcel, Yars1, Tnp2, Itgav, Etnk1, Lpgat1, Myrf, Asprv1, Suclg2, RP24-417N21.2, Actr2, Mesd, Plk-ps1, Dab1, Aurkb,
Renbp, Rps5, Pcsk1n, Map3k7, P4hb, Slc2a1, Marcksl1, Actn3, Plcg2, AK3L1, Lmnb1, Dcp1a, Jph3, Foxm1, Pip5k1a, A4galt, Zfp64, Rgs6, Bmx, Gabarapl1, Gipc1, Syt7, Dpep3, Rpl30-ps1, Rab3b,
Hoxa13, Sema6c, Bphl, Cdhr4, Csnk2a2, Ercc5, AC154266.1, Smtn, Fgf11, Npy4r, Inhca, Gja4, Kcnj6, Tut7, Rbp1, Ddx47, Smarca5, Vcam1, Mgat3, Rbpms, Cavin1, Pacsin1, AC163389.1, Cst3, Cct5,
Tcea2, Lmo2, 5S_RRNA, Timd2, Stat5a, Adam28, Dynll2, Mag, Midn, Scgb1a1, RP24-385A10.4, Ndufa3, Trim41, Mapkapk2, Papolb, Pigh, Eya1, Bub1, Bsg, Ung, Smyd2, Abt1, Pitx1, Ddx50, RP23-292J9.1,
Cacna1c, Psca, Vegfc, Trim25, AC140336.1, Shkbp1, Rps29, Dr1, Krt7, AC154849.1, Gng11, Hoxb7, Fbxl15, Lemd2, Klk6, Mpdz, Laptm4a, Plp1, Chrna7, Kdelr2, Pam, Fscn1, Uqcrc2, Sox18, Ulk1,
Lgals9, AC154214.1, Gpr50, Arhgdib, Ptpre, Prtn3, Herpud1, Col6a3, Pcp4l1, Arfgef1, Cisd1, Nicol1, Bcat1, Sh2b1, Hba-a1, Pth1r, Btbd1, Scd1, Cyp2f2, Gsta2, Creb3l1, Fau, Cd59b, Sugp2, Erf,
Mst1r, AC151602.15, Tcerg1, a, Crabp1, Elf1, Ephx2, Cant1, Rab31, Irf8, Lamb3, Dmtn, Chfr, Cacna1e, Galr2, Rbm25, Tcf7l2, Crygf, Lhx8, Ifi205, Basp1, Flii, Tomm7, Serpina3g, Wbp11,
Epor, Ccr4, Rps4x, Cdk2ap1, Klk1b26, Hcn2, Mcpt8, Fxyd2, Acads, Tmsb10, Mtx1, Prkaca, Crygc, Pcid2, Csnk1d, Pabpn1, Rer1, Med20, BC017643, Psmd11, Tardbp, Dgcr6, Traf4, Plk3, Cox6b2,
Nsmf, Maf, SNORA2, Ppp4c, C1qtnf1, Dhx9, Trim47, Rdh11, Sh3bgrl, Muc13, Ptpn13, Gdf11, Myf6, Tie1, Trav12-3, Sall4, Eef1b2, Gp5, Islr, Prp2, Calm2, Ppat, Ctnnd2, AC139023.2, Cubn,
Cox17, Krt84, Nfe2l1, Crat, Snai2, Nos3, Cbr3, Tax1bp1, Qki, Hgfac, Map1lc3a, AC113069.6, Sox13, Emc10, Hsp90ab1, Dolpp1, Dennd5a, RP23-402K11.1, Lpp, Galm, Ccng2, Lamp2, Eif4a2, Atp2a3, Baiap2,
Aplnr, Pkp2, AC116520.1, Itgb1, Klk1b16, Gata2, Uba1, Fbxo6, Galk1, 2610042L04Rik, Fkbp9, Trp53bp1, Rps12, Fkbpl, Mdfi, Ctla4, Plk1, Emc6, Hrk, Sec62, Srp14, Zg16, Eno3, Klf6, Sfrp2,
Pnliprp2, Socs1, Acta2, RP23-387C21.7, Glud1, 5031439G07Rik, Ptprf, Foxk1, Tead1, Vps37a, Aqp1, Pcp2, Mxi1, Kmt2a, Trib3, Cpne3, Hs3st3a1, Rad51, Top2a, Snora57, Slfn4, Capn6, Rnf181, Gapdhs, Rusc1,
Hif3a, AC155252.1, Cox7c, Col3a1, Rpl22, Lgals2, Sypl1, Maff, Zfp91, Phgdh, Ptcra, Sema3f, Fbxl3, Rpn2, Bcl2l11, Znrf1, Procr, Cela1, M6pr, Degs2, Wdr45, S100a8, Glrx, Dynlrb1, Slc23a3,
Igfbp1, Crb3, Map3k4, Hspb8, Retn, Cux1, Krtdap, Wls, Mrpl50, AC025669.4, Zfr, Snx2, Apbb2, Mup19, Ccni, Hspa5, Kit, Csn3, Nbr1, Trim30a, Vwf, Mapk10, Gpm6b, Cldnd1, Cyp2c40,
Rasl11b, Cttn, Scd2, Nsmaf, Lbp, RP23-440D19.2, Ubxn11, Trp53i13, Myb, SNORA66, Glrx3, Ostc, Cmtm6, Luc7l, Cab39, Gdpd5, Runx2, F11r, Agap3, Tnfrsf21, Iars2, Agrn, Srsf7, Hsd17b11, Slc16a1,
Myo1c, Myt1l, Ankrd28, Pfkfb1, Pcdha11, Map7d1, Asb6, Npdc1, Map6, ODZ2, Clk1, Ddah2, Sdsl, Rps15a, Gstm5, Zfpm2, Mrpl14, Igll1, Ankzf1, Aoc3, Kcna1, Kif5a, Rnf208, Abcb1b, Pax8,
Casp14, Sulf2, Sox10, Spice1, Oat, Tpbg, Ipo7, Soat1, Rock1, Nr4a1, Cdk18, Vcp, AC155333.4, Dlx6os2, Trim61, Ptpn23, Fshr, Iigp1, Atf3, Slc38a2, Efna1, Polr2a, Nucb1, Cd5, Hnrnph1,
Upf2, Anpep, Hhex, Mob1b, Msx2, Napsa, 2510039O18Rik, Steep1, Tmem168, RP23-212C14.7, Hadh, Plcb1, Alyref, Hspa9-ps1, Tsc22d1, Wnt7b, Gclm, Adam2, Cd93, Mgat2, Mocs1, Cacna1h, Cdk11b, E330034G19Rik, Itln1,
Gltp, Rps23, Dcc, Nhsl3, Usp38, Col9a2, Cers2, Cwc15, Nr5a1, Cdkn1a, Ugt1a1, Ccs, Tnpo1, Ebi3, Cldn4, Star, Bnip2, Mid1ip1, Pex13, Hnrnpul2, Spin1, Crk, Daxx, Tacstd2, Ninj1,
Map3k1, Oxt, Rhoa, Ccl22, Fbrs, Txnrd1, Src, Ereg, Idh2, Stt3a, Ube4b, Fv1, Repin1, Kcnj15, Tap1, Nkx2-6, Bag2, Necap1, Ell2, Ubtf, Dusp9, Vapa, Slc19a1, Glns-ps1, Snora3,
Mapk14, Proc, S100a1, Tex19.1, Bex1, Scamp1, Smo, Cd34, Myo5b, Tgfb3, Creg1, Axl, Nr0b2, Pold1, Tmem106c, AC153582.1, Ly6g6d, Bckdhb, Pcbd1, Lrp10, Capza2, Gdf3, Etf1, Fn1, Cdk5r1,
Hmga1, Slc1a1, Camk2a, Ca2, Selenof, Morf4l1, Cox6a1, Cpa3, Rara, Ubfd1, Snx9, Cpt2, Akirin2, Acsm2, Sltm, Glra1, Stom, Capn2, Jak3, Tal1, Arf4, Dhodh, SNORD79, Or4e2, Gstm3,
Ube2t, Golph3, Tmed1, Wdr26, Got2, Pxn, Lrrc8c, Ifitm2, Hsd17b2, Il1a, Naa12, Cops7b, Lrrn1, Pcdhga11, Dnajb5, Otulinl, Emcn, Nedd4, Ptger1, Tfb2m, Tpi1, Micos10, Ifitm7, Krt6b, Cd81,
Dpf2, Sox17, Xpr1, Ache, AC158155.1, AC146299.1, Tmem70, Rtn3, Bag6, Gpr162, Mpeg1, Fnbp4, Ptprs, Cox6b1, Pak2, Foxc2, Cdk1, BC018242, Zfp94, Seh1l, Pdcd2l, Lhb, Ly6e, Lama5, Or13j1,
AC167036.1, Grn, Ssr2, Junb, Crx, Cox7b, Adgre1, Gtf3c4, Zranb2, Wnt10a, Aldh2, AC122291.2, Map2k3, Idh3a, Cfd, Snrp1c-ps2, Or13c7c, Fbxo8, Cmas, Kif22, Ndufv1, Mpl, Erp29, Tmem35b, Vmp1,
Vcl, Txnip, Atxn7l1, Bmp4, Nell2, Gstm6, Itga1, Paip2, Hbb-b2, Spty2d1, Hnrnpk, Try5, Etv1, Myh4, AC129296.1, Unc50, Fezf2, Robo3, Mybl2, Klk1b8, Tyms, Khk, Dgat1, Hsd3b7, Sox2,
Pex14, Krt83, Ppp3ca, Efna3, Edem3, AC154586.1, Phc2, Stt3b, Snx3, Apoe, Wsb1, Blcap, Atf4, Cdc50a, Vldlr, Mbd6, Galr3, Zc3h11a, Higd1a, Dalrd3, Prpf8, Vkorc1, Crtap, AC122881.1, Itga8,
Lhx1, Dld, Arfgap2, Grin2c, Kcns1, Tcf21, Epb41l4a, Adm, Pcyt1a, Bcl2l10, Epha4, Cplx1, AC147239.2, Gcnt1, Slc39a6, Sema3b, Fosb, Arl2, Atp5mc1, Reln, Atp5f1e, Adgrg1, B3GNT1, Fermt3, Nap1l1,
Nrgn, Gcsh, Cbln1, Ctsl, Ago3, Flt3, AC140349.1, Dab2, Casp3, Pmp22, Gna12, Mob1a, Acyp2, Elavl1, Slc2a4, Prkar1b, Dnmt1, Rps26, Mup3, D030056L22Rik, Ubap1, Pla2g1b, Smarcd2, Hnrnpa2b1, Rag1,
Guca1a, Ahcy, C79407, Rida, Arhgef5, Ptpn21, Capn10, Rprd1b, Rab25, SNOU83B, G6pd2, Trip6, Cryge, AC073553.12, Htatsf1, Osbpl1a, Furin, RP24-188M1.3, AC118232.4, Tm7sf2, Etv4, Abcg2, Chrd, RP23-175C13.1, Ube2z,
Dusp16, Ctrb1, Atp5mc2, Csnk1e, Blzf1, Krt36, Ercc2, Ppt2, Nrsn1, Prrg2, Inpp5j, Pnrc2, Fcgr1, Grid1, Cd9, Eif3b, Klc1, Brd2, Cyp2d9, Rps19, Klf1, Ankrd10, Hsf2, Ror1, Notch2,
Amacr, Inha, Sprr1b, Srpra, Ift46, Calm3, Tpm2, Ubn1, Nhsl2, Hpx, Ssb, Slc66a2, Rbm14, Mup1, Slc25a1, Prdx4, Meis1, Zfp36l2, Rnf2, Hmx1, Usp21, Tgif2, Igfbp4, Plgrkt, Gtf2b,
Stat5b, Gab1, Gstm1, AC118632.2, Nedd8, AC159548.1, Uck2, Epha2, Mcpt4, Usp49, Huwe1, AC102815.1, AC158913.1, Ctsc, Rcc2, Wdr13, Clec2m, Odc1, Sertad1, Serpinb9e, Sgca, Lcat, Pcmt1, Snora64, Cyp2c38,
Celf1, Gna13, Mef2c, Nucks1, Atxn7l3b, Tes, Tmbim1, Plac1, Tnfaip2, Mcpt2, Emp2, Slk, RP23-255E18.2, Atp6v1b2, Ctla2b, CT571277.2, Krt4, Tspan33, Nop58, Nrtn, TPT1P, Defa24, Mcpt1, Sap25, Col13a1,
Cyp2a12, Lep, Col4a1, Plk2, Spef1, Cenpc1, Cbx6, Ank3, Alox12b, Rnf20, Penk, Fbn2, Tmem176b, Itga7, Luc7l3, Tuba4a, Cma1, Tpd52, Eif3l, Pfn1, RP24-201D17.1, Pdzk1ip1, Mnat1, St6galnac6, Gnrh1,
Bdkrb1, Per1, Reg2, Sox1, Tbx15, Ldaf1, Celsr2, Bgn, Ppic, Nptx2, Erlin1, Igfals, Hmces, H2-L, Ppif, Dstn, Dusp6, Thrap3, Olr1, Ccl11, Hic1, Lin7b, Morf4l2, Pgrmc1, Hlx,
Mpc1, Scn1b, Pck2, Igh-VJ558, Lat, Neurog1, Zbtb7b, Pld1, Mindy1, Acox1, Dnpep, Foxd2, Slc29a1, Gnas, Cpn1, RP23-426M5.1, BC089491, Cryaa, Chrnb1, Reps1, Il4, Eif2ak2, Slc25a17, Mapkbp1, Magea5,
Gjb6, Krt35, Tsc22d4, Map3k11, Klc2, Il9r, Ybx3, Immt, Batf3, Gpr27, Ccn3, Sult4a1, Serpinf1, Gamt, Rpl8, Muc17, Ptgds, Cck, Sgo1, Dcaf12, Ptgdr2, Mrps18a, Krt18, Ins1, Pafah2,
Tex2, H2-M3, Phlda2, F10, Fmn1, Cd44, Ctbp2, Btd, Mrc2, Or13c7, Cd24a, Rfc3, Ewsr1, Adam5, C1rb, Col12a1, Aprt, Aebp1, Artn, Mfsd1, Tmsb4x, Laptm4b, Grik5, Prr14l, Retreg1,
Fbxw4, Tmed2, Pim1, Hltf, Klf4, Ilf3, Rps7, Gpx5, Zcchc7, Gnao1, Cwf19l1, Jag2, Nes, Ndn, Rhoq, Klk1, Sbno1, Xpot, Preb, Cacna1b

Set: 17009876-tableS1a
Study: PMID:17009876
